Organism: Danio rerio
Source: ZFIN single-gene phenotypes, by affected structure or process
Aspect: biological process

Genes whose perturbation gives this phenotype (1):
- dcc (DCC netrin 1 receptor): (disrupted) p200Tg; p201Tg + MO1-dcc ZDB-PUB-120330-2

Phenotype: olfactory bulb axon guidance
The process in which the migration of an axon growth cone of a neuron in the olfactory bulb is directed to its target in the brain in response to a combination of attractive and repulsive cues.
Identifier: GO:0071678
Synonyms: olfactory bulb axon pathfinding
Parent terms: is a axon guidance
